# positive regulation of sodium ion export across plasma membrane

Organism: Xenopus tropicalis
Source: Gene Ontology annotations
Aspect: biological process
Evidence codes: IBA biological aspect of ancestor

Any process that activates or increases the frequency, rate or extent of sodium ion export across the plasma membrane.

Genes annotated directly (2):
- fxyd1 (FXYD domain containing ion transport regulator 1): involved in, IBA
- fxyd6 (FXYD domain containing ion transport regulator 6): involved in, IBA

Identifier: GO:1903278
Synonyms: positive regulation of sodium ion export from cell; up regulation of sodium ion export from cell; up-regulation of sodium ion export from cell; upregulation of sodium ion export from cell
Parent terms: is a positive regulation of sodium ion transmembrane transport; is a regulation of sodium ion export across plasma membrane
Regulates: positively regulates sodium ion export across plasma membrane
